Organism: Homo sapiens
Source: Human Phenotype Ontology gene annotations

Genes with this phenotype in their diseases (2):
- LETM1 (leucine zipper and EF-hand containing transmembrane protein 1): neurodegeneration, childhood-onset, with multisystem involvement due to mitochondrial dysfunction (OMIM:620089, 4/6)
- UCHL1 (ubiquitin C-terminal hydrolase L1): early-onset progressive neurodegeneration-blindness-ataxia-spasticity syndrome (OMIM:615491, 3/3)

Phenotype: Opto-chiasmatic atrophy
Wasting (atrophy) of the optic chiasm.
Identifier: HP:0034008
Parent terms: is a Abnormal optic chiasm morphology
